Organism: Homo sapiens
Source: Harmonizome dataset GO Biological Process Annotations
Set type: biological process
Association: gene-biological process associations from curated gene annotations
Measurement: association by literature curation

Genes (9):
- LGALS8 (galectin 8)
- ITFG2 (integrin alpha FG-GAP repeat containing 2)
- PTK2B (protein tyrosine kinase 2 beta)
- BCL3 (BCL3 transcription coactivator)
- PLCG2 (phospholipase C gamma 2)
- ADA (adenosine deaminase)
- GPR183 (G protein-coupled receptor 183)
- NKX2-3 (NK2 homeobox 3)
- LGALS1 (galectin 1)

Gene set: mature b cell differentiation involved in immune response
The process in which a naive B cell acquires the specialized features of a mature or memory B cell during an immune response. (Gene Ontology, GO_0002313)
Link: http://amigo.geneontology.org/amigo/term/GO:0002313
